astrocytosis
Rattus norvegicus, Rat Genome Database, Mammalian Phenotype annotations

a proliferation or spread of astrocytes into the area of a degenerative lesion or damaged tissue

Identifier: MP:0003354
Synonyms: astrogliosis; reactive astrogliosis
Parent terms: is a gliosis; is a increased astrocyte number

Genes whose perturbation gives this phenotype (3):
- Zeb2 (zinc finger E-box binding homeobox 2): PMID:34852714
- Slc9a6 (solute carrier family 9 member A6): PMID:34928329
- Ercc6 (ERCC excision repair 6, chromatin remodeling factor): PMID:31644904
